ACU codon-amino acid adaptor activity
Candida parapsilosis CDC317, Gene Ontology annotations

A triplet codon-amino acid adaptor activity that recognizes an ACU codon.

Identifier: GO:0033437
Synonyms: ACT codon-amino acid adaptor activity
Parent terms: is a triplet codon-amino acid adaptor activity
Aspect: molecular function
Evidence codes: ISM sequence model

Genes annotated directly (4):
- tT(AGU)2: enables, ISM PMID:9023104
- tT(AGU)1: enables, ISM PMID:9023104
- tT(AGU)3: enables, ISM PMID:9023104
- tT(AGU)4: enables, ISM PMID:9023104
